Organism: Rattus norvegicus
Source: Rat Genome Database disease ontology annotations
Evidence codes: ISO sequence orthology

Genes annotated directly (1):
- Oas1a (2'-5' oligoadenylate synthetase 1A): ISO from OMIM; ISO from ClinVar PMID:15732009

Disease: immunodeficiency 100
A primary immunodeficiency disease that is characterized by onset of respiratory insufficiency due to pulmonary alveolar proteinosis in the first months of life and that has material basis in heterozygous mutation in the OAS1 gene on chromosome 12q24.
Identifier: DOID:0061070
Synonyms: IMD100; immunodeficiency 100 with pulmonary alveolar proteinosis and hypogammaglobulinemia; PAPHG; PULMONARY ALVEOLAR PROTEINOSIS WITH HYPOGAMMAGLOBULINEMIA
Parent terms: is a autosomal dominant disease; is a respiratory failure; is a agammaglobulinemia; is a Leukocytosis; is a Splenomegaly
